Relations of Homo sapiens SLC26A5 in curated interaction databases, through Pathway Commons

SLC26A5 interacts with UBE2J1 (IntAct/BioGRID) [PMID 32296183].